# hereditary spastic paraplegia 52

Organism: Homo sapiens
Source: GenCC gene-disease validity submissions

Genes (1):
- AP4S1 (adaptor related protein complex 4 subunit sigma 1): strong (autosomal recessive, Labcorp Genetics (formerly Invitae)) PMID:21620353 PMID:25552650; strong (autosomal recessive, G2P) PMID:21620353; strong (autosomal recessive, PanelApp Australia) PMID:21620353 PMID:25552650

Identifier: MONDO:0013552
